Tonsil-L2-aDC2
Homo sapiens, Enrichr library Azimuth 2023

Set type: marker genes of a cell type
Resource: https://azimuth.hubmapconsortium.org/

Genes (9):
- BX255923.2
- C11orf96 (chromosome 11 open reading frame 96)
- FABP4 (fatty acid binding protein 4)
- LAD1 (ladinin 1)
- LAMP3 (lysosome associated membrane protein 3)
- MYOZ1 (myozenin 1)
- NRXN2 (neurexin 2)
- S100A2 (S100 calcium binding protein A2)
- SLC6A12 (solute carrier family 6 member 12)
